Organism: Mus musculus
Source: MSigDB 2026.2.Mm, BioCarta pathways

Members (16):
C1qa, C9, Hc, Masp2, C1qb, Cfd, Masp1, C3, C7, C2, C1s1, C1ra, C6, Vps33a, Mbl1, C4b

Gene set: BIOCARTA_COMP_PATHWAY
Complement Pathway. The complement pathway consists of a series of over thirty proteins in plasma that are part of the immune response. Activation of the complement system lyses bacterial cells, forms chemotactic peptides (C3a and C5a) attracting immune cells, and increases phagocytotic clearance of infecting cells. Complement can also increase the permeability of vascular walls and cause inflammation. Most complement proteins exist in plasma as inactive precursors that cleave and activate each other in a proteolytic cascade in response to three different mechanisms by which the complement system is activated, the classical pathway, the alternative pathway and the lectin-induced pathway. These three systems are distinct in the initiation of the proteolytic cascade but share most of their components and all three converge in the creation of a C3 convertase that cleaves the C3 complement protein, leading ultimately to the formation of the membrane attack complex, MAC, a pore causing lysis of cells. The classical pathway is activated by the recognition of foreign cells by antibodies bound to the surface of the cells. The alternative and lectin-induced pathways are both antibody independent. Proteolysis is triggered in the alternative pathway by the spontaneous activation of C3 convertase from C3 and is triggered in the lectin-induced pathway by the recognition of carbohydrates on the bacterial cell surface by mannan-binding protein, Mbp. In addition to providing a key part of the response to bacterial infection, the complement system can be involved in the response to fungi, viruses and protists. While activation of the complement system is a key part of the immune system, it must also be kept in check to prevent inappropriate or exaggerated responses. Twelve different proteins have been identified that inhibit complement activation to control the system, including Factor H, Factor I and C1 inhibitor. Deficiencies in components of the complement system have been identified in humans that cause a variety of immune related disorders. C3 deficiency is associated with recurrent bacterial infections, while a lack of C2 can cause antibody-antigen complexes to accumulate and cause the autoimmune disorder systemic lupus erythematosus. People lacking C1 inhibitor have also been identified and found to be prone to uncontrolled complement activation and dangerous swelling through production of C3a and C5a anaphylotoxins.
